# PMC7084352 F4

Organism: Homo sapiens
Source: Enrichr library PFOCR Pathways 2023
Set type: genes read from a pathway figure of a published paper
Resource: https://pfocr.wikipathways.org/

Genes (9):
ARG1, ARG2, DDAH1, DDAH2, NOS2, ODC1, PRMT1, PRMT2, PRMT5

Study: PMC7084352
